IRR (insulin receptor related receptor)
Homo sapiens, KEA3, The Kinase Library library

Content: substrates predicted from peptide-array kinase motifs

Predicted substrates (69):
ACLY, ADD2, AP2B1, ARHGDIA, BCAR3, CASP8, CD28, DCTN4, DDX41, ELMO2, EPHA7, ERBB3, ERBB4, F5, FCRL3, FLT3, GAB1, GAB2, GAPDH, GBE1, GCSAM, GOLGA5, GPATCH11, GTF2F2, GTF2I,
HCN4, HNRNPR, IRS1, IRS2, IRS4, KCNJ2, KIT, KLRF2, LAT, LPP, LRBA, LSM14B, MCC, MCEMP1, MRPS27, N4BP3, NIPSNAP1, NYAP2, PARD3, PDCD1, PDCD5, PDGFRA, PIK3C2A, PJA2, PSMB4,
PTPN6, RABL6, RIPK1, SCARF1, SEC14L2, SEC14L3, SIGLEC10, SLC12A4, SLC12A5, SNCB, SPTBN1, SYNCRIP, TJP1, TMOD3, TRIM29, TRPC6, TRPV4, VAV1, ZNF598
